H4C11 (Homo sapiens): relations recorded in curated interaction databases (part 3 of 3)

H4C11 interacts with RIN3 (IntAct/BioGRID) [PMID 32552912]; RING1 (BioGRID) [PMID 30804502]; RIOK1 (BIND/BioGRID) [PMID 15688035, 21081503]; RMI1 (BioGRID) [PMID 30804502]; RMI2 (BioGRID) [PMID 30804502]; RNF113A (BioGRID) [PMID 35819319]; RNF123 (BioGRID) [PMID 29676528]; RNF168 (BioGRID) [PMID 30804502]; RNF169 (BioGRID) [PMID 30804502]; RNF2 (BioGRID) [PMID 21596310, 24457600, 30804502]; RNF20 (BioGRID) [PMID 21443952, 30804502]; RNF208 (BioGRID) [PMID 31862882]; RNF4 (BioGRID) [PMID 29180619, 32521226]; RNF40 (BioGRID) [PMID 30804502]; RNF8 (BioGRID) [PMID 35831895]; RNGTT (BIND) [PMID 15688035]; RNLS (IntAct) [PMID 30456273]; RNPS1 (BioGRID) [PMID 30804502]; RO60 (BioGRID) [PMID 22863883]; RPA1 (BioGRID) [PMID 27248496, 30804502]; RPA2 (BioGRID) [PMID 27248496, 30804502]; RPA3 (BioGRID) [PMID 27248496, 30804502]; RPL10 (BioGRID) [PMID 30804502]; RPL10A (BioGRID) [PMID 30804502]; RPL11 (BioGRID) [PMID 30804502].
H4C11 interacts with RPL12 (BioGRID) [PMID 30804502]; RPL13 (BioGRID) [PMID 30804502]; RPL13A (BioGRID) [PMID 30804502]; RPL14 (BioGRID) [PMID 30804502]; RPL15 (BioGRID) [PMID 30804502]; RPL17 (BioGRID) [PMID 30804502]; RPL18 (BioGRID) [PMID 30804502]; RPL18A (BioGRID) [PMID 30804502]; RPL19 (BioGRID) [PMID 30804502]; RPL21 (BioGRID) [PMID 30804502]; RPL22 (BioGRID) [PMID 30804502]; RPL23 (BioGRID) [PMID 30804502]; RPL23A (BIND/BioGRID) [PMID 15688037, 30804502]; RPL24 (BioGRID) [PMID 22863883, 30804502]; RPL26 (BioGRID) [PMID 30804502]; RPL27 (BioGRID) [PMID 30804502]; RPL27A (BioGRID) [PMID 30804502]; RPL28 (BioGRID) [PMID 30804502]; RPL29 (BioGRID) [PMID 30804502]; RPL3 (BioGRID) [PMID 30804502]; RPL31 (BioGRID) [PMID 30804502]; RPL32 (BioGRID) [PMID 30804502]; RPL34 (BioGRID) [PMID 30804502]; RPL35 (BioGRID) [PMID 30804502]; RPL35A (BioGRID) [PMID 30804502].
H4C11 interacts with RPL36 (BioGRID) [PMID 30804502]; RPL36A (BioGRID) [PMID 30804502]; RPL38 (BioGRID) [PMID 30804502]; RPL39 (BIND) [PMID 15688035]; RPL4 (BioGRID) [PMID 30804502]; RPL5 (BioGRID) [PMID 30804502]; RPL6 (BioGRID) [PMID 30598506, 30804502]; RPL7 (BioGRID) [PMID 30804502]; RPL7A (BioGRID) [PMID 30804502]; RPL7L1 (BioGRID) [PMID 30804502]; RPL8 (BioGRID) [PMID 30804502]; RPLP1 (BioGRID) [PMID 30804502]; RPLP2 (BioGRID) [PMID 30804502]; RPN1 (BioGRID) [PMID 30804502]; RPN2 (BioGRID) [PMID 30804502, 34079125]; RPP38 (BioGRID) [PMID 30804502]; RPRD1B (BioGRID) [PMID 27248496, 30804502]; RPRD2 (BioGRID) [PMID 30804502]; RPS10 (BioGRID) [PMID 30804502]; RPS11 (BioGRID) [PMID 30804502]; RPS12 (BioGRID) [PMID 30804502]; RPS13 (BioGRID) [PMID 30804502]; RPS14 (BioGRID) [PMID 30804502]; RPS15 (BioGRID) [PMID 33961781]; RPS16 (DIP) [PMID 26751069].
H4C11 interacts with RPS17 (BioGRID) [PMID 30804502]; RPS18 (BioGRID) [PMID 30804502]; RPS19 (BioGRID) [PMID 30804502]; RPS2 (BioGRID) [PMID 30804502]; RPS20 (BioGRID) [PMID 30804502]; RPS23 (BioGRID) [PMID 30804502]; RPS25 (BioGRID) [PMID 30804502]; RPS27A (IntAct/BioGRID) [PMID 24502978, 30021884, 30804502]; RPS28 (BioGRID) [PMID 30804502]; RPS3A (IntAct/BioGRID) [PMID 30021884, 30804502]; RPS4X (BioGRID) [PMID 30804502]; RPS5 (BioGRID) [PMID 30804502]; RPS6 (BioGRID) [PMID 30804502]; RPS6KA3 (IntAct/BioGRID) [PMID 31980649]; RPS6KA5 (BioGRID) [PMID 15010469]; RPS7 (BioGRID) [PMID 30804502]; RPS8 (BioGRID) [PMID 30804502]; RRBP1 (BioGRID) [PMID 27248496, 30804502]; RREB1 (BioGRID) [PMID 30804502]; RRM2B (BIND) [PMID 15765097]; RRP1 (BioGRID) [PMID 27248496, 30804502]; RRP12 (BioGRID) [PMID 27248496, 30804502]; RRP15 (BioGRID) [PMID 30804502]; RRP1B (IntAct/BioGRID) [PMID 19710015, 30804502]; RRP7A (BioGRID) [PMID 30804502].
H4C11 interacts with RRP8 (BioGRID) [PMID 30804502]; RRP9 (BioGRID) [PMID 30804502]; RSF1 (BioGRID) [PMID 28855339, 35831314]; RSL1D1 (BioGRID) [PMID 30804502]; RSL24D1 (BioGRID) [PMID 30804502]; RSRC1 (BioGRID) [PMID 30804502]; RTCB (BioGRID) [PMID 27248496, 30804502]; RTN1 (BioGRID) [PMID 33961781]; RTRAF (BioGRID) [PMID 27248496]; RUFY1 (BioGRID) [PMID 36282215]; RUNX1 (BioGRID) [PMID 30804502]; RUVBL1 (IntAct/BioGRID) [PMID 24463511, 29643506, 30804502]; RUVBL2 (IntAct/BioGRID) [PMID 24463511, 29643506, 30804502, 35271311]; RYBP (BioGRID) [PMID 30804502]; SAFB (BioGRID) [PMID 30804502]; SAFB2 (BioGRID) [PMID 30804502]; SAMD1 (BioGRID) [PMID 30804502]; SAMD4A (BioGRID) [PMID 30804502]; SAP130 (BioGRID) [PMID 30804502]; SAP18 (BioGRID) [PMID 30804502]; SAP30 (BioGRID) [PMID 30804502]; SAP30BP (BioGRID) [PMID 30804502]; SAP30L (BioGRID) [PMID 30804502]; SAR1A (BioGRID) [PMID 35844135]; SART1 (BioGRID) [PMID 30804502].
H4C11 interacts with SCAF1 (BioGRID) [PMID 30804502]; SCAF11 (BioGRID) [PMID 30804502]; SCAF4 (BioGRID) [PMID 30804502]; SCARA5 (BIND) [PMID 15765097]; SCD (BioGRID) [PMID 30804502]; SCHIP1 (BIND) [PMID 15688037]; SCML2 (BioGRID) [PMID 27248496, 30804502]; SDCBP (BioGRID) [PMID 30804502]; SEC22B (BioGRID) [PMID 30804502]; SEC23A (BioGRID) [PMID 22863883]; SEC24C (BioGRID) [PMID 27248496]; SEC61B (BioGRID) [PMID 30804502]; SEC63 (BIND) [PMID 15688035]; SEH1L (BioGRID) [PMID 30804502]; SENP2 (BioGRID) [PMID 29969578]; SENP3 (BioGRID) [PMID 30804502]; SEPTIN7 (BioGRID) [PMID 27248496]; SET (BioGRID) [PMID 11163245]; SETD1A (BioGRID) [PMID 27248496]; SETD2 (BioGRID) [PMID 30804502]; SETD7 (BioGRID) [PMID 11779497, 15525938]; SETDB1 (IntAct/BioGRID) [PMID 11959841, 32814053]; SETX (BioGRID) [PMID 30804502]; SF1 (BioGRID) [PMID 22863883, 30804502]; SF3A1 (BioGRID) [PMID 30804502].
H4C11 interacts with SF3A2 (BioGRID) [PMID 30804502]; SF3A3 (BioGRID) [PMID 30804502]; SF3B1 (BioGRID) [PMID 30804502]; SF3B2 (BioGRID) [PMID 30804502]; SF3B3 (IntAct/BioGRID) [PMID 24502978, 30804502]; SF3B4 (BioGRID) [PMID 30804502]; SF3B5 (BioGRID) [PMID 30804502]; SFMBT1 (IntAct/BioGRID) [PMID 17599839, 30804502]; SFPQ (BioGRID) [PMID 30804502]; SFSWAP (BioGRID) [PMID 30804502]; SGF29 (BioGRID) [PMID 30804502]; SGK1 (BIND) [PMID 15688035]; SHANK1 (IntAct/BioGRID) [PMID 30021884]; SHMT1 (BioGRID) [PMID 22863883]; SHPRH (IntAct/BioGRID) [PMID 28514442, 31434570, 33961781]; SHQ1 (BIND) [PMID 15688037]; SIAH1 (IntAct/BioGRID) [PMID 25416956]; SIN3A (BioGRID) [PMID 27248496, 30804502]; SIN3B (BioGRID) [PMID 30804502]; SINHCAF (BioGRID) [PMID 22865885, 30804502]; SIRT1 (BIND) [PMID 15469825]; SIRT2 (IntAct) [PMID 21081649]; SIRT3 (BioGRID) [PMID 31108370]; SIRT6 (BioGRID) [PMID 33961781, 34244565]; SIRT7 (BioGRID) [PMID 16618798, 30804502].
H4C11 interacts with SIX2 (BioGRID) [PMID 30804502]; SIX4 (BioGRID) [PMID 30804502]; SKI (BioGRID) [PMID 30804502]; SKIL (BioGRID) [PMID 30804502]; SKOR1 (IntAct) [PMID 24502978]; SKP1 (BioGRID) [PMID 27248496, 30804502]; SLC16A11 (IntAct) [PMID 28666119]; SLC25A3 (BioGRID) [PMID 30804502]; SLC25A4 (BioGRID) [PMID 30804502]; SLC25A5 (IntAct/BioGRID) [PMID 24502978, 30804502]; SLC25A6 (BioGRID) [PMID 30804502]; SLC27A2 (BioGRID) [PMID 30804502]; SLC27A4 (BioGRID) [PMID 30804502]; SLC37A1 (BIND) [PMID 15345777]; SLC7A5 (BioGRID) [PMID 30804502]; SLF1 (BioGRID) [PMID 30804502]; SLF2 (BioGRID) [PMID 30804502]; SLFN11 (BioGRID) [PMID 33536335]; SLFN5 (BioGRID) [PMID 30804502]; SLTM (BioGRID) [PMID 30804502]; SLX9 (BioGRID) [PMID 30804502]; SMAD4 (BioGRID) [PMID 30804502]; SMARCA4 (BioGRID) [PMID 17274598, 30804502]; SMARCA5 (IntAct/BioGRID) [PMID 11691835, 16917504, 27248496, 30804502]; SMARCB1 (IntAct/BioGRID) [PMID 27248496, 30804502, 31759698].
H4C11 interacts with SMARCC1 (BioGRID) [PMID 30804502]; SMARCD1 (BioGRID) [PMID 27248496]; SMARCE1 (BioGRID) [PMID 30804502]; SMC1A (BioGRID) [PMID 30804502]; SMC2 (BioGRID) [PMID 30804502]; SMC4 (BioGRID) [PMID 27248496]; SMCHD1 (BioGRID) [PMID 27248496, 30804502]; SMN1 (BioGRID) [PMID 19928837, 30804502]; SMN2 (BioGRID) [PMID 19928837, 30804502]; SMNDC1 (BioGRID) [PMID 30804502]; SMU1 (BioGRID) [PMID 30804502]; SMYD3 (IntAct/BioGRID) [PMID 24981860]; SNIP1 (BioGRID) [PMID 30804502]; SNRNP200 (BioGRID) [PMID 30804502]; SNRNP27 (BioGRID) [PMID 30804502]; SNRNP40 (BioGRID) [PMID 30804502, 37689310]; SNRNP70 (BioGRID) [PMID 30804502]; SNRPA (BioGRID) [PMID 30804502]; SNRPA1 (BioGRID) [PMID 30804502]; SNRPB2 (BioGRID) [PMID 30804502]; SNRPC (BioGRID) [PMID 30804502]; SNRPD1 (BioGRID) [PMID 30804502]; SNRPD2 (BioGRID) [PMID 30804502]; SNRPD3 (BioGRID) [PMID 27248496, 30804502]; SNRPE (BioGRID) [PMID 30804502].
H4C11 interacts with SNRPF (BIND/BioGRID) [PMID 15616580, 30804502]; SNRPG (BioGRID) [PMID 30804502]; SNRPN (BioGRID) [PMID 27248496, 30804502]; SNU13 (BioGRID) [PMID 30804502]; SNW1 (BioGRID) [PMID 30804502]; SNX3 (BIND) [PMID 15688035]; SOAT1 (BioGRID) [PMID 30804502]; SOAT2 (BIND) [PMID 15616580]; SOD1 (BIND) [PMID 15345777]; SON (BioGRID) [PMID 30804502]; SP1 (BIND/BioGRID) [PMID 15616580, 30804502]; SP110 (BioGRID) [PMID 30804502]; SP2 (BioGRID) [PMID 30804502]; SPCS2 (BioGRID) [PMID 30804502]; SPDL1 (BioGRID) [PMID 30258100]; SPEN (BioGRID) [PMID 30804502]; SPHK1 (IntAct) [PMID 24759103]; SPOP (BioGRID) [PMID 32905556]; SPRTN (BioGRID) [PMID 33567341]; SPTA1 (BioGRID) [PMID 30804502]; SPTAN1 (BioGRID) [PMID 27248496]; SPTBN1 (BioGRID) [PMID 27248496]; SPTY2D1 (BioGRID) [PMID 30804502, 33961781]; SQOR (BioGRID) [PMID 30804502]; SRBD1 (BioGRID) [PMID 30804502].
H4C11 interacts with SRC (BioGRID) [PMID 33961781]; SRCAP (IntAct/BioGRID) [PMID 24463511, 27248496, 30804502]; SREBF1 (BioGRID) [PMID 30804502]; SRFBP1 (BioGRID) [PMID 30804502]; SRP14 (BioGRID) [PMID 30804502]; SRP72 (BioGRID) [PMID 27248496]; SRP9 (BioGRID) [PMID 30804502]; SRPRA (BioGRID) [PMID 30804502]; SRPRB (BioGRID) [PMID 30804502]; SRRM1 (BioGRID) [PMID 30804502]; SRRM2 (BioGRID) [PMID 30804502]; SRRT (BioGRID) [PMID 30804502]; SRSF1 (BioGRID) [PMID 30804502]; SRSF10 (BioGRID) [PMID 30804502]; SRSF11 (BioGRID) [PMID 30804502]; SRSF2 (BioGRID) [PMID 30804502]; SRSF3 (BioGRID) [PMID 30804502]; SRSF4 (BioGRID) [PMID 30804502]; SRSF5 (BioGRID) [PMID 30804502]; SRSF6 (BioGRID) [PMID 30804502]; SRSF7 (BioGRID) [PMID 30804502]; SRSF8 (BioGRID) [PMID 30804502]; SRSF9 (BioGRID) [PMID 30804502]; SS18L2 (BioGRID) [PMID 30804502]; SSB (BioGRID) [PMID 27248496, 35831314].
H4C11 interacts with SSBP1 (IntAct/BioGRID) [PMID 22453275, 27248496]; SSR1 (BioGRID) [PMID 34079125]; SSR3 (BIND/BioGRID) [PMID 15688037, 30804502]; SSRP1 (IntAct/BioGRID) [PMID 21969370, 24463511, 28514442, 30804502, 33961781, 35271311 and 1 more]; STAG2 (BioGRID) [PMID 27248496, 30804502]; STAR (BIND) [PMID 15765097]; STAU1 (BioGRID) [PMID 30948266]; STEEP1 (BioGRID) [PMID 30804502]; STOM (BioGRID) [PMID 30804502]; STT3B (BioGRID) [PMID 30804502]; SUB1 (BioGRID) [PMID 30804502]; SUCO (IntAct/BioGRID) [PMID 30021884]; SUDS3 (BioGRID) [PMID 30804502]; SUMO1 (BioGRID) [PMID 30804502]; SUMO3 (BioGRID) [PMID 30804502]; SUN2 (BioGRID) [PMID 30804502]; SUPT16H (IntAct/BioGRID) [PMID 24463511, 27248496, 28514442, 30804502, 33961781, 35320725 and 1 more]; SUPT20H (BioGRID) [PMID 30804502]; SUPT3H (BioGRID) [PMID 30804502]; SUPT5H (BioGRID) [PMID 30804502]; SUPT6H (BioGRID) [PMID 30804502]; SUPT7L (BioGRID) [PMID 30804502]; SURF6 (BioGRID) [PMID 30804502]; SUZ12 (BioGRID) [PMID 24457600, 27248496, 30804502]; SVIL (IntAct/BioGRID) [PMID 30021884].
H4C11 interacts with SYDE2 (IntAct/BioGRID) [PMID 30021884]; SYF2 (BioGRID) [PMID 30804502]; SYMPK (BioGRID) [PMID 30804502]; SYNCRIP (BioGRID) [PMID 27248496, 30804502]; SYNE3 (BioGRID) [PMID 34079125]; SYNJ1 (BIND) [PMID 15345777]; TADA2A (BioGRID) [PMID 30804502]; TADA2B (BioGRID) [PMID 30804502]; TADA3 (BIND/BioGRID) [PMID 15688037, 30804502]; TAF1 (BioGRID) [PMID 14731392, 20393127, 27248496, 34056863]; TAF10 (BioGRID) [PMID 30804502]; TAF12 (DIP/BioGRID) [PMID 8598932, 30804502]; TAF15 (BioGRID) [PMID 8598932, 30804502]; TAF1A (BioGRID) [PMID 11163245, 15136563]; TAF1B (BioGRID) [PMID 15136563, 17179179]; TAF1C (BioGRID) [PMID 30804502]; TAF1L (BioGRID) [PMID 30804502]; TAF3 (BioGRID) [PMID 17884155]; TAF4 (BioGRID) [PMID 30804502]; TAF5 (BioGRID) [PMID 27248496, 30804502]; TAF5L (BioGRID) [PMID 30804502]; TAF6 (BioGRID) [PMID 27248496, 30804502]; TAF6L (BioGRID) [PMID 30804502]; TAF7 (BioGRID) [PMID 30804502]; TAF9 (DIP/BioGRID) [PMID 8598932, 30804502].
H4C11 interacts with TAF9B (BioGRID) [PMID 30804502]; TAPBP (BioGRID) [PMID 30804502]; TARDBP (BioGRID) [PMID 30804502]; TASOR (BioGRID) [PMID 30804502]; TBC1D1 (BIND) [PMID 15616580]; TBC1D10B (BioGRID) [PMID 27248496]; TBCD (IntAct/BioGRID) [PMID 30021884]; TBK1 (BioGRID) [PMID 37506885]; TBL1X (BIND/BioGRID) [PMID 12628926, 15601853, 30804502]; TBL1XR1 (BIND/BioGRID) [PMID 12628926, 30804502]; TBL2 (BioGRID) [PMID 30804502]; TBL3 (BioGRID) [PMID 30804502]; TBRG1 (BioGRID) [PMID 30804502]; TBX3 (BIND/BioGRID) [PMID 15616580, 30804502]; TBX5 (BioGRID) [PMID 35182466]; TCERG1 (BioGRID) [PMID 30804502]; TCF19 (BioGRID) [PMID 29042441]; TCF20 (BioGRID) [PMID 27248496, 30804502]; TCF3 (BioGRID) [PMID 30804502]; TCF7L2 (BioGRID) [PMID 30804502]; TCOF1 (BioGRID) [PMID 30804502]; TEAD1 (BioGRID) [PMID 30804502]; TEAD3 (BioGRID) [PMID 30804502]; TECR (BioGRID) [PMID 30804502]; TERF1 (BioGRID) [PMID 30804502].
H4C11 interacts with TERF2 (BioGRID) [PMID 30804502]; TERF2IP (IntAct/BioGRID) [PMID 21044950, 30804502]; TET3 (BioGRID) [PMID 30804502]; TEX101 (IntAct/BioGRID) [PMID 30097533]; TFAM (IntAct/BioGRID) [PMID 22453275, 30804502]; TFAP2A (BioGRID) [PMID 30804502]; TFAP2C (BioGRID) [PMID 30804502]; TFAP2D (BioGRID) [PMID 30804502]; TFAP4 (BioGRID) [PMID 30804502]; TFCP2 (BioGRID) [PMID 30804502, 31501420]; TFE3 (BioGRID) [PMID 30804502]; TFEB (BIND/BioGRID) [PMID 15688035, 30804502]; TFF1 (BIND) [PMID 15019994, 15345777]; TFIP11 (BioGRID) [PMID 30804502]; TFPT (BioGRID) [PMID 30804502]; TGFBR2 (BIND/IntAct) [PMID 15688037, 19088080]; TGOLN2 (BioGRID) [PMID 35696571]; THAP1 (BioGRID) [PMID 30804502]; THAP4 (BioGRID) [PMID 30804502]; THAP7 (BioGRID) [PMID 15561719]; THBS3 (BIND) [PMID 15765097]; THEM6 (BioGRID) [PMID 30804502]; THOC1 (BioGRID) [PMID 30804502]; THOC2 (BioGRID) [PMID 30804502]; THOC3 (BioGRID) [PMID 30804502].
H4C11 interacts with THOC5 (BioGRID) [PMID 30804502]; THOC6 (BioGRID) [PMID 30804502]; THOC7 (BioGRID) [PMID 30804502]; THRAP3 (BioGRID) [PMID 30804502]; TICRR (BioGRID) [PMID 30804502]; TIGD2 (BioGRID) [PMID 30804502]; TIGD5 (BioGRID) [PMID 30804502]; TIMM13 (BioGRID) [PMID 27248496, 30804502]; TIMM50 (BioGRID) [PMID 30804502]; TIMM8A (BioGRID) [PMID 30804502]; TIMM8B (BioGRID) [PMID 30804502]; TIMM9 (BioGRID) [PMID 30804502]; TINF2 (BioGRID) [PMID 30804502]; TJP1 (BioGRID) [PMID 27248496]; TKT (BioGRID) [PMID 27248496]; TLE1 (IntAct) [PMID 24596249]; TLE3 (BioGRID) [PMID 28689657]; TLX3 (BioGRID) [PMID 30804502]; TM4SF4 (BIND) [PMID 15688037]; TMA16 (BioGRID) [PMID 30804502]; TMEM109 (BioGRID) [PMID 30804502]; TMEM201 (BioGRID) [PMID 30804502]; TMEM209 (BioGRID) [PMID 30804502]; TMEM214 (BioGRID) [PMID 30804502]; TMEM237 (BioGRID) [PMID 30804502].
H4C11 interacts with TMEM33 (BioGRID) [PMID 30804502]; TMEM41B (BioGRID) [PMID 30804502]; TMEM50B (BIND) [PMID 15345777]; TMF1 (IntAct) [PMID 24502978]; TMOD1 (BioGRID) [PMID 33961781]; TMPO (BioGRID) [PMID 28902428, 30804502]; TMTC3 (BioGRID) [PMID 30804502]; TNF (BIND) [PMID 15688035]; TNFAIP3 (BIND) [PMID 15688035]; TNFRSF10B (BIND) [PMID 15765097]; TNFRSF1A (IntAct) [PMID 14743216]; TNPO2 (BioGRID) [PMID 27248496]; TOMM70 (IntAct) [PMID 36217030]; TONSL (IntAct/BioGRID) [PMID 27248496, 28514442, 30804502, 33961781]; TOP1 (BioGRID) [PMID 30804502]; TOP2A (BioGRID) [PMID 27248496, 30804502, 35271311]; TOP2B (BioGRID) [PMID 30804502]; TOP3A (BioGRID) [PMID 30804502]; TOPBP1 (BIND/BioGRID) [PMID 15688037, 24239288, 30804502]; TOR1AIP1 (BioGRID) [PMID 30804502]; TOX4 (BioGRID) [PMID 30804502]; TP53 (BioGRID) [PMID 32807901]; TP53BP1 (IntAct/DIP/BioGRID) [PMID 16415788, 17190600, 22373579, 23377543, 23760478, 25579814 and 4 more]; TP53INP1 (BIND) [PMID 15765097]; TPT1 (IntAct) [PMID 27607350].
H4C11 interacts with TPX2 (BioGRID) [PMID 30804502]; TRA2A (BioGRID) [PMID 30804502]; TRA2B (BioGRID) [PMID 30804502]; TRAM1 (BioGRID) [PMID 30804502]; TRERF1 (BIND) [PMID 15688035]; TREX1 (BIND/BioGRID) [PMID 15688037, 30804502]; TRIM23 (BioGRID) [PMID 35844135]; TRIM24 (IntAct/DIP/BioGRID) [PMID 21164480, 21531907, 31753913]; TRIM25 (IntAct) [PMID 22810585]; TRIM27 (BioGRID) [PMID 30804502]; TRIM28 (DIP/BioGRID) [PMID 21531907, 30804502, 32402252]; TRIM29 (BioGRID) [PMID 26095369, 26381412]; TRIM31 (BioGRID) [PMID 34650049]; TRIM33 (DIP) [PMID 21531907]; TRIM37 (BioGRID) [PMID 33194618]; TRIM55 (BIND) [PMID 15765097]; TRIM67 (BioGRID) [PMID 36215168]; TRIP12 (BioGRID) [PMID 27248496, 30804502]; TRIP4 (BioGRID) [PMID 27684187]; TRMT112 (BioGRID) [PMID 30804502]; TRRAP (IntAct/BioGRID) [PMID 24463511, 27248496, 30804502]; TSPYL1 (BioGRID) [PMID 27248496]; TSPYL5 (IntAct/BioGRID) [PMID 24981860, 35772497]; TTC1 (BioGRID) [PMID 22863883]; TTF1 (BioGRID) [PMID 30804502].
H4C11 interacts with TTF2 (BioGRID) [PMID 30804502]; TTN (BioGRID) [PMID 30804502]; TUBA1A (BioGRID) [PMID 30804502]; TUBA1C (BioGRID) [PMID 27248496, 35831314]; TUBA3C (IntAct/BioGRID) [PMID 28514442]; TUBA3D (IntAct) [PMID 28514442]; TUBB (BioGRID) [PMID 27248496]; TUBB2A (BioGRID) [PMID 30804502]; TUBB4B (BioGRID) [PMID 27248496, 30804502, 35831314]; TUBB8 (BioGRID) [PMID 30804502]; TUBG1 (BioGRID) [PMID 23443559, 27248496]; TWIST1 (IntAct) [PMID 21983900, 24525235]; U2AF1 (BioGRID) [PMID 27248496, 30804502]; U2AF2 (BioGRID) [PMID 27248496, 30804502]; U2SURP (BioGRID) [PMID 27248496, 30804502]; UBA1 (BioGRID) [PMID 27248496]; UBA52 (IntAct/BioGRID) [PMID 30021884]; UBB (BioGRID) [PMID 30021884]; UBC (BioGRID) [PMID 30021884]; UBE2I (BioGRID) [PMID 14578449, 30804502]; UBE2O (BioGRID) [PMID 36273042]; UBN1 (BioGRID) [PMID 30804502]; UBN2 (BioGRID) [PMID 30804502]; UBP1 (BioGRID) [PMID 30804502]; UBQLN1 (BioGRID) [PMID 27248496].
H4C11 interacts with UBQLN2 (BioGRID) [PMID 30442662]; UBQLN4 (BioGRID) [PMID 27248496, 30804502]; UBR7 (BioGRID) [PMID 30923315, 34786730]; UBTF (BioGRID) [PMID 30804502]; UCHL5 (BioGRID) [PMID 21800051, 30804502]; UFL1 (BioGRID) [PMID 32807901]; UHRF1 (BioGRID) [PMID 30804502]; UIMC1 (BioGRID) [PMID 30804502]; ULBP3 (BIND) [PMID 15688035]; UQCRH (BioGRID) [PMID 30804502]; URB1 (BIND/BioGRID) [PMID 15345777, 30804502]; URB1-AS1 (BIND) [PMID 15345777]; USF1 (BioGRID) [PMID 30804502]; USF2 (BioGRID) [PMID 30804502]; USF3 (IntAct/BioGRID) [PMID 30021884]; USP14 (BioGRID) [PMID 30425250]; USP15 (BioGRID) [PMID 31952546]; USP16 (BioGRID) [PMID 21090589]; USP18 (BioGRID) [PMID 29285303]; USP3 (BioGRID) [PMID 30804502]; USP36 (BioGRID) [PMID 30804502]; USP39 (BioGRID) [PMID 30804502]; USP42 (BioGRID) [PMID 30804502]; USP48 (BioGRID) [PMID 27248496, 33903120]; USP7 (BioGRID) [PMID 27248496, 30804502].
H4C11 interacts with UTP15 (IntAct/BioGRID) [PMID 30021884]; UTP18 (BioGRID) [PMID 30804502]; UTP20 (BioGRID) [PMID 30804502]; UTP4 (BioGRID) [PMID 30804502]; UTRN (BioGRID) [PMID 27248496]; VAMP5 (BioGRID) [PMID 30804502]; VAPA (BioGRID) [PMID 30804502, 35271311]; VAPB (BioGRID) [PMID 30804502]; VARS1 (BioGRID) [PMID 27248496]; VCAM1 (IntAct/BioGRID) [PMID 19738201, 22623428]; VCP (BioGRID) [PMID 35562734]; VCPIP1 (BioGRID) [PMID 30804502]; VEZF1 (BioGRID) [PMID 30804502]; VHL (BIND/BioGRID) [PMID 15688037, 22234250, 30804502]; VIM (BioGRID) [PMID 27248496, 30804502]; VIRMA (BioGRID) [PMID 29507755]; VKORC1 (BioGRID) [PMID 30804502]; VPS72 (IntAct/BioGRID) [PMID 24463511, 30804502]; VRK1 (BioGRID) [PMID 28927264]; VRK2 (BioGRID) [PMID 30804502]; VRK3 (BioGRID) [PMID 28927264, 30804502]; VWF (IntAct/BioGRID) [PMID 30021884]; WAC (BioGRID) [PMID 30804502]; WBP2 (BioGRID) [PMID 27578003]; WDR18 (BioGRID) [PMID 30804502].
H4C11 interacts with WDR19 (BIND) [PMID 15616580]; WDR3 (BioGRID) [PMID 30804502]; WDR33 (BioGRID) [PMID 30804502]; WDR36 (BioGRID) [PMID 30804502]; WDR4 (IntAct/DIP/BioGRID) [PMID 26751069]; WDR43 (BioGRID) [PMID 30804502]; WDR5 (BioGRID) [PMID 24360965, 30804502, 33022573]; WDR75 (BioGRID) [PMID 30804502]; WDR76 (BioGRID) [PMID 27248496, 30804502, 31353912]; WDR77 (IntAct/DIP) [PMID 20951943, 23071334, 26912361]; WDR82 (BioGRID) [PMID 27248496, 30804502]; WDR89 (BioGRID) [PMID 30804502]; WIZ (BioGRID) [PMID 27248496, 30804502, 33961781]; WNK1 (BIND) [PMID 15616580]; WRN (BioGRID) [PMID 30804502]; WRNIP1 (BIND) [PMID 15688035]; WTAP (IntAct/BioGRID) [PMID 29507755, 30804502]; WWP1 (BioGRID) [PMID 35264565]; WWP2 (BioGRID) [PMID 25071155, 31048545]; WWTR1 (BioGRID) [PMID 30804502]; XAB2 (BioGRID) [PMID 30804502]; XPC (IntAct/BioGRID) [PMID 27248496, 28514442, 30804502, 33961781]; XPO1 (BioGRID) [PMID 27248496]; XPO7 (BioGRID) [PMID 22863883]; XRCC1 (BioGRID) [PMID 30804502].
H4C11 interacts with XRCC4 (BioGRID) [PMID 35831314]; XRCC5 (IntAct/BioGRID) [PMID 24463511, 27248496, 30804502]; XRCC6 (IntAct/BioGRID) [PMID 24463511, 27248496, 30804502]; XRN2 (BioGRID) [PMID 30804502]; YAF2 (BioGRID) [PMID 30804502]; YAP1 (BioGRID) [PMID 27684187, 30804502, 31501420]; YARS1 (BioGRID) [PMID 27248496]; YBX1 (BioGRID) [PMID 27248496]; YBX3 (BioGRID) [PMID 35831314]; YEATS2 (BioGRID) [PMID 30804502]; YEATS4 (BioGRID) [PMID 30804502]; YIPF5 (BioGRID) [PMID 30804502]; YLPM1 (BioGRID) [PMID 30804502]; YTHDC1 (BioGRID) [PMID 30804502]; YWHAB (BioGRID) [PMID 27248496]; YWHAE (BioGRID) [PMID 19766566, 20462248]; YWHAG (IntAct) [PMID 32814053]; YWHAQ (BioGRID) [PMID 15161933, 20618440, 27248496]; YWHAZ (IntAct/BioGRID) [PMID 15161933, 19766566, 20618440, 27248496]; YY1 (IntAct/BioGRID) [PMID 30021884, 30804502]; ZBED4 (BioGRID) [PMID 30804502]; ZBTB14 (BioGRID) [PMID 30804502]; ZBTB17 (BioGRID) [PMID 30804502]; ZBTB20 (BioGRID) [PMID 30804502]; ZBTB39 (BioGRID) [PMID 30804502].
H4C11 interacts with ZBTB44 (BioGRID) [PMID 30804502]; ZBTB7A (BioGRID) [PMID 30804502]; ZBTB7B (BioGRID) [PMID 30804502]; ZC3H11A (BioGRID) [PMID 30804502]; ZC3H13 (BioGRID) [PMID 30804502]; ZC3H14 (BioGRID) [PMID 30804502]; ZC3H18 (IntAct/BioGRID) [PMID 29298432, 30804502]; ZC3H8 (BioGRID) [PMID 30804502]; ZC3HAV1 (BioGRID) [PMID 30804502]; ZCCHC7 (BioGRID) [PMID 30804502]; ZCCHC8 (BioGRID) [PMID 30804502]; ZFAT (BIND) [PMID 15765097]; ZFC3H1 (BioGRID) [PMID 30804502]; ZFP64 (BioGRID) [PMID 30804502]; ZFR (BioGRID) [PMID 27248496, 30804502]; ZFX (BioGRID) [PMID 30804502]; ZIC5 (BioGRID) [PMID 30804502]; ZKSCAN8 (BioGRID) [PMID 30804502]; ZMYM2 (BioGRID) [PMID 27248496, 30804502]; ZMYM3 (BioGRID) [PMID 27248496, 30804502]; ZMYM4 (BioGRID) [PMID 30804502]; ZMYND11 (BioGRID) [PMID 25593309, 35705031]; ZMYND8 (BioGRID) [PMID 25593309, 26655721, 27248496, 30804502, 31753913]; ZNF106 (BioGRID) [PMID 30804502]; ZNF146 (BioGRID) [PMID 30804502].
H4C11 interacts with ZNF148 (BioGRID) [PMID 30804502]; ZNF205 (BioGRID) [PMID 30804502]; ZNF219 (BioGRID) [PMID 30804502]; ZNF221 (BioGRID) [PMID 30804502]; ZNF276 (BioGRID) [PMID 30804502]; ZNF281 (BioGRID) [PMID 30804502]; ZNF318 (BioGRID) [PMID 30804502]; ZNF319 (BioGRID) [PMID 30804502]; ZNF326 (BioGRID) [PMID 30804502]; ZNF330 (BioGRID) [PMID 34079125]; ZNF395 (BioGRID) [PMID 30804502]; ZNF48 (BioGRID) [PMID 30804502]; ZNF512B (BioGRID) [PMID 30804502, 33961781]; ZNF598 (BioGRID) [PMID 28685749]; ZNF609 (BioGRID) [PMID 30804502]; ZNF629 (BioGRID) [PMID 30804502]; ZNF638 (BioGRID) [PMID 30804502]; ZNF644 (BioGRID) [PMID 30804502]; ZNF668 (BioGRID) [PMID 30804502]; ZNF687 (BioGRID) [PMID 30804502]; ZNF727 (BioGRID) [PMID 29104064]; ZNF740 (BioGRID) [PMID 30804502]; ZNF768 (BioGRID) [PMID 30804502]; ZNF845 (BioGRID) [PMID 30804502]; ZNHIT1 (BioGRID) [PMID 30804502].
H4C11 interacts with ZRANB1 (BioGRID) [PMID 35944360]; ZSCAN21 (BioGRID) [PMID 30804502]; ZSCAN29 (BioGRID) [PMID 30804502]; ZSCAN30 (BioGRID) [PMID 30804502]; ZSCAN5A (BioGRID) [PMID 30804502]; ZYX (BioGRID) [PMID 22863883]; ZZZ3 (BioGRID) [PMID 30804502].
H4C11 is affected by double-stranded DNA (IntAct) [PMID 14681455, 20498094, 21812398, 24311584, 26694698]; double-stranded DNA fragment (IntAct) [PMID 14681455, 18097444, 23324462].
H4C11 is in a complex with ASF1A (CORUM) [PMID 14718166, 22407294]; ASF1B (CORUM) [PMID 14718166]; CALM1 (CORUM) [PMID 16522924]; CALM2 (CORUM) [PMID 16522924]; CALM3 (CORUM) [PMID 16522924]; CALR (CORUM) [PMID 16522924]; CDAN1 (CORUM) [PMID 22407294]; CENPA (IntAct/CORUM) [PMID 14681455, 18097444, 21478274, 23324462, 27499292]; CENPB (CORUM) [PMID 27499292]; CENPC (CORUM) [PMID 27499292]; CENPH (CORUM) [PMID 27499292]; CENPI (CORUM) [PMID 27499292]; CENPL (CORUM) [PMID 27499292]; CENPN (CORUM) [PMID 27499292]; CENPT (CORUM) [PMID 27499292]; CHAF1A (CORUM) [PMID 14718166]; CHAF1B (CORUM) [PMID 14718166]; CREBBP (CORUM) [PMID 15607978]; DNTT (CORUM) [PMID 12786946]; DNTTIP2 (CORUM) [PMID 12786946]; EIF3L (CORUM) [PMID 16522924]; H2AC1 (CORUM) [PMID 27499292]; H2AC20 (CORUM) [PMID 12786946]; H2AC4 (IntAct) [PMID 14681455, 18097444, 20498094, 21812398, 23324462, 26694698]; H2AC8 (IntAct) [PMID 14681455, 18097444, 20498094, 21812398, 23324462, 26694698].
H4C11 is in a complex with H2AX (CORUM) [PMID 16522924]; H2AZ1 (IntAct) [PMID 14681455, 24311584]; H2AZ2 (IntAct) [PMID 14681455, 24311584]; H2BC11 (IntAct) [PMID 14681455, 18097444, 20498094, 21812398, 23324462, 24311584 and 1 more]; H2BC14 (CORUM) [PMID 16522924]; H2BC21 (CORUM) [PMID 12786946]; H2BC26 (CORUM) [PMID 16522924]; H2BC3 (CORUM) [PMID 16522924, 27499292]; H3-3A (CORUM) [PMID 14718166]; H3-3B (CORUM) [PMID 14718166]; H3-4 (IntAct) [PMID 14681455, 20498094]; H3C1 (IntAct/CORUM) [PMID 12786946, 14681455, 14718166, 15607978, 21812398, 22407294 and 2 more]; H3C10 (IntAct/CORUM) [PMID 12786946, 14681455, 14718166, 15607978, 21812398, 22407294 and 2 more]; H3C11 (IntAct/CORUM) [PMID 12786946, 14681455, 14718166, 15607978, 21812398, 22407294 and 2 more]; H3C12 (IntAct/CORUM) [PMID 12786946, 14681455, 14718166, 15607978, 21812398, 22407294 and 2 more]; H3C13 (IntAct) [PMID 14681455, 26694698]; H3C14 (IntAct) [PMID 14681455, 26694698]; H3C15 (IntAct) [PMID 14681455, 26694698]; H3C2 (IntAct/CORUM) [PMID 12786946, 14681455, 14718166, 15607978, 21812398, 22407294 and 2 more]; H3C3 (IntAct/CORUM) [PMID 12786946, 14681455, 14718166, 15607978, 21812398, 22407294 and 2 more]; H3C4 (IntAct/CORUM) [PMID 12786946, 14681455, 14718166, 15607978, 21812398, 22407294 and 2 more]; H3C6 (IntAct/CORUM) [PMID 12786946, 14681455, 14718166, 15607978, 21812398, 22407294 and 2 more]; H3C7 (IntAct/CORUM) [PMID 12786946, 14681455, 14718166, 15607978, 21812398, 22407294 and 2 more]; H3C8 (IntAct/CORUM) [PMID 12786946, 14681455, 14718166, 15607978, 21812398, 22407294 and 2 more]; HAT1 (CORUM) [PMID 14718166].
H4C11 is in a complex with HES1 (CORUM) [PMID 15607978]; HIRA (CORUM) [PMID 14718166]; HJURP (CORUM) [PMID 21478274, 27499292]; HNRNPR (CORUM) [PMID 16522924]; HSPA5 (CORUM) [PMID 16522924]; IPO4 (CORUM) [PMID 14718166, 22407294]; KAT2B (CORUM) [PMID 15607978]; MCM2 (CORUM) [PMID 26186914]; NASP (CORUM) [PMID 14718166]; NONO (CORUM) [PMID 15607978]; NPM1 (CORUM) [PMID 16522924]; PABPC1 (CORUM) [PMID 16522924]; PARP1 (CORUM) [PMID 15607978]; POLR2A (CORUM) [PMID 15607978]; PTCD3 (CORUM) [PMID 16522924]; RBBP4 (CORUM) [PMID 14718166]; RSF1 (CORUM) [PMID 27499292]; SRC (CORUM) [PMID 15607978]; SRSF1 (CORUM) [PMID 26186914]; SSB (CORUM) [PMID 16522924]; SSRP1 (CORUM) [PMID 16522924, 27499292]; SUPT16H (CORUM) [PMID 16522924, 27499292]; YBX3 (CORUM) [PMID 16522924].